Organism: Homo sapiens
Source: ChEA3, GTEx co-expression library
Content: the 300 genes whose expression follows the factor's most closely across GTEx samples

Co-expressed genes (300):
RARA ZYX HAPLN3 PPP1R18 GBP2 RELA SERTAD3 RILPL2 CHSY1 PTGIR MSN ADGRE5 CSRNP1 PLK3 TGFB1 SBNO2 RNF122 CARINH ZNF394 RELB PDK3 IL4R DENND3 MAP3K8 ZNFX1
STING1 GNAI2 RIN3 ERF GLIPR1 LITAF VMP1 GRAMD1A VASP GLA RARA-AS1 CSGALNACT2 BCL3 TRIM38 RASSF1 NXT1 RIPK2 NFKB2 TRAF6 IFNAR2 IRF1 HLA-L PGS1 WIPF1 MLKL
PLEKHG2 CLCN3 STX11 MAP3K3 NFIL3 SNORD10 ELL PLSCR1 STK38L ACOT9 ANKRD44 MAFF GADD45B SP100 SP110 KDM6B MYADM RAB43 CDK2 RNF24 NUTM2B-AS1 BMX HLA-F-AS1 CARD19 SERTAD1
NRM FLT3LG GLIPR2 POU5F1P3 SNORA70 CEBPB TRPV2 MED30 BIN3 FBXW4P1 PXN-AS1 DEDD HTRA2 PHC2 FXYD5 NFKBID HLA-E MIR3667HG LAT MAFK STK17A RNASEK CRTC2 SYTL3 RELT
ING1 RHOG JMJD6 LCP2 ICAM2 RRN3P2 ETV6 PTPN1 KIAA0040 CGAS ZNF433-AS1 ADAM19 SIPA1 CLEC1A RAB8B CMTM7 ERICH1 PIK3R5 C11orf96 RIT1 SPOPL ADAM8 SAMSN1 EMP3 ST8SIA4
SLC15A3 ATRN ELF4 FMNL1 LRRFIP1 NINJ1 CFLAR-AS1 ARV1 CREB5 ANXA2R CDC42SE1 AGO2 SAP30 PIK3IP1-DT ACTB TLR2 IRF2 HOTAIRM1 TREM1 FERMT3 CD58 SEMA3F-AS1 RAB32 NLRP3 ADGRG3
DLEU2 KLHDC10 RMC1 SNAP23 COL4A2-AS2 LARP1 PELO RNF166 ATMIN HCST PSTPIP1 FES CYTIP CYTH4 ISG20 GEM PNRC1 CARD16 MAP2K3 TGFBR1 THEMIS2 NHSL2 TPK1 HELB MYH9
PPM1M GTPBP1 EXD2 TTN-AS1 SNORD89 GPSM3 DAPK3 HLA-B FTX TNFSF13B CD300C MEFV TMEM71 WAS ITGAX IFITM1 ZNF267 KLF2 GRK5 CCDC9 RAP1B CXorf38 HLA-F ERG TNFSF8
ARRB2 NR1H2 CD99P1 PHF21A RAB20 DDAH2 PLAUR TNFRSF4 LINC01678 ALPK1 VENTX TFE3 SPI1 LINC-PINT LAPTM5 PICALM SNORD35B EPHA1-AS1 SLC11A1 SELP VAV1 OSCAR BST1 IL15RA TMEM35B
TOGARAM1 IFITM4P NFATC1 RAB27A TMEM14EP C5AR1 CASP4 TNFAIP6 RABGEF1 HLA-J PELATON LILRB3 ARHGAP15 C5AR2 S100A4 IL3RA RLF TSN LILRB2 RGS3 ADAMTSL4-AS1 TYROBP SLC15A4 LINC00937 HBB
TNFRSF1B SENCR RAC2 CD300E AOAH CD86 KXD1 C1orf162 LINC01841 RNF170 ACTN1-DT CSF2RA LYN MXD3 SNX20 TNFRSF1A GMIP SMARCAD1 PTPRE BCL2A1 COL4A2-AS1 VCAN SMCHD1 NCR1 CAP1
GPR132 PRAM1 PXN CTBS NCKAP1L GRAP2 AKNA LSP1 ITGB2-AS1 ACAP1 OGFR PCED1B-AS1 TMEM106A MFAP4 STIMATE FCAR HAVCR2 UNC13D SIGLEC7 TREML3P NAMPT LILRB4 GMFG HBA2 PPP1R15A

Transcription factor: ARID5A (AT-rich interaction domain 5A)
